Organism: Homo sapiens
Source: Harmonizome dataset JASPAR Predicted Human Transcription Factor Targets 2025
Set type: transcription factor
Association: target gene-transcription factor associations predicted using known transcription factor binding site motifs
Measurement: association by computational motif search

Genes (2208):
AKAP17A, H3C7, H4C15, ZNF679, OR4M2B, HLA-DQB2, TRIM49D2, RHOB, H2AC11, EMB, H2BC4, STATH, OR2L5, CFAP299, C1D, FHL5, OR10K1, FMO4, YAP1, LURAP1L, SYAP1, DYNAP, FCRLB, CXXC1, EPYC,
INSL5, ZNF547, ARSH, MYOF, BUB1B-PAK6, PCTP, FMN2, CFHR5, CHST4, ATP5PB, RNASE12, HDAC2, RAB33B, NFIB, APELA, PINX1, PPIAL4E, SMPDL3A, SPRY1, LYRM2, GBA3, ARHGAP15, PTP4A1, CHMP4B, GPR82,
ASDURF, POLG2, TINAGL1, CLEC6A, OR8G1, SCYL2, PCDHB7, SULT1C4, USP9Y, OR8U3, BRMS1L, F13B, ZNF462, PROX2, MNDA, SLC15A5, VRK2, IGFL2, SOCS4, SFXN1, RB1CC1, STK38L, RBM14-RBM4, PCDHB14, MS4A15,
POLR1A, TBL1X, GLYATL1B, DNASE1L3, COL3A1, ZBTB38, KCNJ2, SGPP2, NRG1, GPR141, S100G, ZNF766, DUSP12, ST6GALNAC5, ETFRF1, NRXN1, SLC39A13-AS1, CLDN12, RHNO1, SLC7A2, BCL2L2, BDH1, ARL17B, USP20, CCR2,
SCYGR6, APBB1IP, SCCPDH, ASB17, ABCG1, SLC22A10, CABS1, ANKEF1, KERA, OR6Q1, ZNF331, CDC5L, SLITRK5, XCL2, PRKAB1, NOL8, MS4A4A, RPRD1A, RNASE3, TMEM236, AREG, NOTCH2, STPG2, UGT2B4, F9,
UGT2B10, AGAP4, DHRS2, TRPC1, TCHHL1, COQ10B, HAL, MRPS30, CLCA4, CD101, IL18RAP, SULT1B1, DCAF6, ZACN, ZNF35, TPD52L3, UGT1A7, ARPIN-AP3S2, SOAT1, SLC2A2, HSFY1, PCDHB4, PPARGC1A, CD83, BCL11B,
H2AZ2, DPEP2, HECA, LRRTM3, SLC4A1AP, SOX4, OR4M1, NLRC4, SH3BGRL, PDGFRA, UBAP1L, RNF13, KIR2DL4, ZC2HC1C, TBR1, SAMSN1, CHGA, RPS3, OR2T5, TLR3, TIMD4, NECAP1, PSMB6, RPA3, C1QTNF7,
KLKB1, FAM47E-STBD1, ZNF354A, OR2L2, RDH12, SAXO6, TRMT11, ANTXR2, ALDH1A2, FAABTP, GAD1, MITF, RBBP6, SYT1, AOAH, TMPRSS11D, FATE1, PKIA, GPNMB, FUNDC2, TENT2, SLC25A27, CYP39A1, FRY, GSTO1,
ARHGAP24, MAT1A, PRPF38B, MSGN1, SPRR2E, CRY2, DDI2, PSMA7, KRT222, CHMP5, CARD18, MTERF1, PDE6A, OR2A7, GNAL, MITD1, UTP20, NELL2, PHOSPHO2, KLHL23, CFAP210, OR4D11, MCM7, MGAT4A, SCGN,
UGT2B28, L3MBTL1, RPL11, SLAMF6, DEFB125, OR2B2, PSMD7, TRUB1, FAM24A, TOR1AIP1, NME9, OOSP4A, MYLIP, HTR4, USP17L4, SRPK2, PITRM1, ALDH8A1, COX5A, GMEB1, RBM27, SLC10A5, HADHB, ABCA10, OR10J5,
CDK10, CLCA2, ALPK2, NPPC, ZNF75A, FSBP, MESD, DCN, PMEL, OR2T12, SPDL1, SRC, ZNF618, NACA, ADAMTS14, LMNB1, CCDC91, TFCP2, ANKRD42, POU2AF2, CCN5, OSGEP, OR13C3, PLPP6, GMNN,
MMP27, CAPN13, SPATA7, RTP1, BANP, ZNF17, POLR1B, KIF20B, NSRP1, LYG1, VEGFD, PCDHGA9, NUTM2G, METTL4, NDC80, ALDH3A2, TSNAX-DT, CD163L1, HERPUD1, GPR34, EID1, CPA4, FABP4, SSX4, SELENOI,
TFB1M, OR8H1, TARP, RNASE2, STMP1, GALNTL5, ZC3H11C, KCNF1, TRO, RBL2, PNKD, LIPM, SAXO5, CYB5R2, CCDC39, PCDHA9, PEX5, PCDHGB5, VSIG2, ATP5IF1, MS4A3, PRDX1, SLC17A1, PPIAL4D, OR7G1,
OPN5, A2ML1, ARTN, ANO3, CUBN, PRR23D2, PMPCB, UGT2B17, LPL, FBXO16, PPT1, ROS1, AKR1E2, CTNNA3, PEX26, ZNF275, SLC28A2, CCDC9, TMEM181, MSR1, OR1B1, PBOV1, OR4P4, IBSP, FANCC,
ABCA8, LCOR, S100A12, ZNF23, RAPGEF3, OR8K1, STRIT1, PPIAL4H, TRIM6-TRIM34, SLC9A4, MFN2, TNIP1, TMEM63B, GPR31, LRRD1, OXA1L, H1-8, FBN2, IFNGR2, NIP7, KRTAP19-1, BEST3, TEX101, FXR1, LYZ,
CXCR4, MPG, WDR35, ANKFN1, SLC25A2, BLID, WDR41, SEPHS2, KRTAP1-5, SNRNP48, PPY, MID1IP1, OR5D16, CHURC1-FNTB, TADA2B, ZC3HAV1, SCN3A, PCDHB13, OR5H14, RWDD1, RTL8C, CMC1, OR1M1, TRPC6, BANF2,
SPIN3, FAM174A, GSTA1, KLRC4-KLRK1, E2F7, ECT2L, TULP4, ZNF99, DYNLT5, ZBTB33, TCP11, TMEM63A, TIPE3, RGS18, FCGRT, AEN, ZSCAN29, TAAR1, APTX, CFHR2, PLGLB1, OR5H1, IL23R, SEMG1, PNLIPRP3,
MAP1LC3C, HLTF, TET2, SYNGR2, LYRM9, WDPCP, PSMC1, CIBAR1, KIR2DS2, PDE6H, SERF1A, SERF1B, VTA1, UBE2E3, SMAD1, PPM1B, AFF3, CDH13, LIPJ, RALYL, ITK, OR5B17, ZP4, PLCG2, MDM4,
TAAR2, ADGRL2, PTPRU, MAP3K13, CSTL1, LIMCH1, AP1AR, FAM9B, ZNF676, FCGBP, ADH5, FAM162A, SCAND1, GLYAT, RABEPK, OSGIN2, HNRNPA1L2, OR8G5, ZFPM2, LMO3, PCP4L1, ZNF117, ERV3-1, ZNF484, CXCL9,
RESF1, TUBB6, ATAD2, RRP8, NOL6, ELOF1, RAB3C, CADPS2, GLIPR1L2, DEFB110, OR52K2, TASOR2, CES1, BPNT1, KRTAP21-3, LRRC39, SPRR2G, FLYWCH1, VIT, HSFX3, STAT1, VIM, GABRG3, SNURF, MMAB,
RIMKLB, PRMT3, ZNF445, SSU72L6, GRIK5, TRMU, PLGLB2, SLC12A3, ITGB5, ZNF77, UTP14C, PKD1L3, TRAPPC6A, DGKB, SEC24A, ACTBL2, PCDHGB2, ABHD5, AMMECR1, GNG5B, RTCA, TRIM31, CD40LG, TNFAIP2, SELL,
MYO1A, SRGN, ZSCAN22, USP26, NPBWR1, SPANXA2, G6PC2, OR5D18, IFNB1, KCNJ16, OR10G7, OR7A5, ITFG1, MCM8, COPS5, PARP14, LGALS8, HPGDS, ITGA10, TPH2, SARNP, ORMDL2, CRTAC1, GPAT4, OR5M9,
RGPD5, LAMB4, PTHLH, NOL4, OR1K1, RHAG, ACTL8, SLC60A2, WASH8P, RGS22, OR6F1, CAND1, SPINT4, NPL, IL36RN, TTC38, TMEM165, CLEC10A, SYT12, BRIP1, TIMMDC1, GLCCI1, STEAP1, HMGCR, RDM1,
PRRG1, PLAC8, DSPP, OAF, RNF7, MED7, TMEM106B, SMU1, BPY2C, ZNF678, DESI2, TEX264, FFAR3, KNSTRN, SLC38A1, PIGA, ACTN2, USP30, JPT1, GIMAP4, OR4C16, OR10A6, KLC1, MYT1L, MT1HL1,
CA1, IP6K3, GOLGA6C, TMPRSS11F, ARHGEF33, MBNL1, LRRC37A2, GCNA, KRTAP27-1, AXDND1, KCNA10, MROH7, ASIC2, DTX4, ZNF354B, GPM6A, GPHB5, SPATA46, EIF4G1, SLC6A7, PIAS2, LOX, TMEM139, FSTL5, MTO1,
OR14I1, MAGOHB, FBXO9, BROX, IDO2, CSRP1, NEIL3, RGSL1, IFNK, RGS21, GOLGA6L7, TCIM, OR4K5, GRID2, NEUROD6, HSD3B1, SMTN, KRTAP19-3, TM4SF4, PLCL1, TRAF3IP3, OR5B2, SMIM44, KRR1, MYOZ2,
LALBA, ESD, SLC9A9, SVOP, ZNF701, OR10D3, PRXL2A, IGSF8, TYRO3, IL3RA, MIPEP, DNA2, TSPAN6, PTTG2, RNF144B, FASN, MSI2, MOGAT1, COX8A, JADE2, DAND5, BBX, CXCL13, KCTD3, OR4A5,
PLEKHA8, HMGCS2, CD244, GARIN4, SEC16B, CHP2, GNAT3, MMGT1, SLC9A7, COBLL1, SPMIP8, H2BN1, CHPF2, MRPL30, KRTAP21-2, PPP1R17, TOE1, CADPS, SIM1, OR5L2, ABCA12, PLG, GUCA1ANB-GUCA1A, IFIT1B, WDR64,
GDPD2, HSBP1, CRYBB2, ZNF532, ST8SIA5, OR2K2, OR14A2, OR56B2, SLC7A3, OR13C4, PCDHA1, TRIM77, SRPX2, OR52D1, HIPK3, CCDC182, TRIM29, SLC6A11, USP17L1, IFT43, TEX13D, MRPL33, GEMIN2, GBP6, ZFAND6,
MRAP, HOXA7, TMEM254, BCL2L13, TPRX1, LIMK1, ZSCAN26, TRIM49, BDH2, TMPRSS4, SPANXN5, NBPF19, LIPN, PYDC5, CATSPER3, PAMR1, NPSR1, TELO2, OR4A16, BCAT1, PIK3C2G, KLHDC1, TEX50, WDR74, LDHB,
MPV17L2, PKP2, HLA-DQA1, SLC25A52, GTPBP4, KIFAP3, PLET1, GFRAL, UQCRH, NLGN3, POSTN, NANOS2, MAGT1, DHPS, DDIAS, ZNF391, ZRSR2, ITM2B, TAF12, DEDD2, ERICH3, ZFX, IFNG, AMY2A, FGF13,
AGXT, RAB7B, OR13F1, PPDPFL, AMPD1, ZMYND12, PPCS, NUAK2, ZNF195, SETDB2, RAD54L, RIMBP2, SCN1A, PKN3, RABGAP1, OSGEPL1, CCR1, RNASE1, OR10W1, NR5A2, IL12B, PCP4, OR2B8, LYG2, RGPD1,
WDR73, PNRC2, CD163, VAPB, FANCI, ARGFX, TPRA1, ADORA3, SLC25A33, KRTAP1-3, ETV2, THRAP3, NME1, TRIM24, OVCH2, BCS1L, SH2D3C, KRTAP5-7, MSS51, HOXD11, UGT1A9, ABCB5, DNAI7, RIPK2, RMND1,
DCPH1, PUM2, GARIN6, TPCN1, DRC10, ANKRD44, LSM2, MSANTD3-TMEFF1, SNAP29, NDRG4, TXNDC8, RCAN1, AAAS, PLEKHF2, DCTN2, CEP41, CD5, SELENOP, SACM1L, DYNC2H1, CNTN2, OR8H2, SNX6, FAM240A, ATOSA,
SOD1, UGT3A1, KIF5A, APOBEC3A_B, OR2F1, PRR5-ARHGAP8, OR2W3, CD226, IQCF3, CSF3, ZNF480, RHOXF2, ADO, PFKL, CYBRD1, AFF1, MAGEB10, IGSF1, EBLN2, YEATS4, HYAL4, OR2A1, CLIP4, ID1, IYD,
FHL2, CA10, BRCA2, ZAR1L, TMEM106C, KRTAP4-3, RBMS3, RARS1, UPK1B, CSNK2A2IP, ZNF613, NDUFB3, HYCC2, H2AC4, EFR3A, PDSS1, EXT2, MGME1, SAA4, DEGS1, MTM1, VPS45, PPIAP39, ASCC3, STYX,
RPS21, COX7C, GABPA, NEUROD4, INAVA, ZNF530, ZXDB, IQCJ-SCHIP1, IQCJ, PPARD, OR11H1, OR11H12, MALRD1, CPED1, PPIAL4G, VRTN, ABCD4, TLR8, SPINK13, ZNF573, MYO15B, ABCA9, ZNF45, KRT40, PGLYRP3,
SMIM10L2B, MFAP5, CCL5, DDX5, TNFSF13B, GRIA2, PPP1R10, PEX13, RPL36A-HNRNPH2, BTK, RPL36A, PCDHGA10, DUOX2, DUOXA2, SH3YL1, FGL1, ACACB, PNOC, TDO2, KRT36, ZNF829, ZNF568, CCDC18, ST6GALNAC6, AOX1,
TBPL2, LGALS16, SLC25A15, PPP6R2, CD74, GNMT, OR2T1, KDM4F, AGXT2, TEK, CDH11, LRRC74A, ANGEL1, ERCC6L2, LONP2, MAGI1, KRTAP1-4, LARP7, ZGRF1, HRNR, ZC2HC1A, RPN2, BBS1, THSD4, UBE3C,
RCBTB2, TAFA1, SUCNR1, CWC27, FAM110B, POU5F1, OR5I1, ANKH, CAMK4, EID2B, SLTM, INTS7, DTL, THRSP, ADAMDEC1, SLC22A25, CTRB1, HTN3, NTS, PCDHB3, LMAN1L, ELK4, VPS35L, DNASE2B, SPATA21,
ABT1, DCK, HGD, RNF182, SLC22A5, GPX6, OR2AK2, ZDHHC18, DISP1, TMED5, FSHR, OR2A14, RASSF3, METTL5, EEF1A1, HBB, CHRNA6, ZNF586, SINHCAF, CHCHD5, CARD6, MARCHF9, SOSTDC1, ZNF595, KLRC4,
UBA5, UXT, TMX2, PRPF18, NANOGNB, TMEM102, KRTAP26-1, PXYLP1, USP17L10, ALG13, CGN, SCGB1A1, CDK5R1, ARHGEF2, OR4C45, FAM151A, TSHZ1, HOPX, RBMXL2, SLC22A1, RSRC2, KIR3DL1, MDFIC, STAP1, MYL1,
CST9L, SLC39A8, ACTA2, ALG14, PRSS58, CLCN4, MAGEB16, GP6, SPINK6, ADGRF5, TM4SF5, CRTAM, IL36R, CHD7, FITM1, PAGE2, FSCN3, KCNMB3, SLC18A1, SORBS3, ANO6, ERICH5, WDR54, PDXDC1, ZNF486,
JAML, EXO5, DNAJA1, EIF4A2, MLLT10, RGN, MBNL2, PRNP, SFT2D2, ZNF175, GJD4, TLE1, GKN1, CCDC172, KCNAB1, ETDC, CACNA1D, DRD3, ZNF649, ZNF675, CDKL1, ZNF114, FANCM, H3-3A, RTTN,
KRTAP2-2, CYB5R4, LITAFD, TBC1D8B, PNISR, YIPF6, ZNF549, LRRC63, TOX4, ANXA8L1, INKA1, LASP1NB, SIGLEC1, DPRX, CFHR4, DEFB4B, RPL23A, GABRA5, SEC11C, SNU13, EXOC3, IPO7, MAPK13, LACTB, SULT1C3,
OR10G6, MOCS2, MYL5, FRMD7, PHF24, LAMTOR5, MASTL, LIN37, AGBL3, CHEK1, LYSMD1, MPZL2, KLHL15, POU2F2, CCNI, ZNF879, CHL1, MMD2, PLXNC1, PIGB, EDN2, FAM135A, VWA2, CNTNAP4, ALDH1A1,
RIOK1, EFCAB13, TNFSF11, ABCD2, H1-7, CYP19A1, RFPL4AL1, DIRAS3, NPIPB6, AMTN, IRAK4, HSFY2, PRDM1, NCK2, DPP7, SLC39A12, HMGN5, HIVEP2, MYO3B, STK38, BMP5, SOCS6, BTN3A3, SIAH3, YIPF5,
ZNF90, ATG10, ITPRIPL1, CIMIP7, TMC5, NOX4, MROH2B, IL27, SOWAHA, GLS2, GGCT, PSG8, CTLA4, OR6C1, GJB6, OR2A2, HNRNPH1, GK2, RUNDC3B, OR1L8, LMOD3, CCDC34, ZNF626, PRR9, HDLBP,
CCDC70, IER5, KRTAP13-4, APOC1, OR52H1, CHRNB3, RNASE13, EXOSC5, GTF2H1, GDAP1, SNX11, RAMACL, DDX20, GTF2IRD2B, BAG1, CAPNS2, FBXO27, ARID2, ZNF197, HDGFL1, AMHR2, TNFSF14, TAC4, OR4C6, RNF180,
GRM3, LDLRAD3, PHF14, SERPINA4, SERPINA5, OR5H15, MRPS18B, CALHM4, CPB1, ERI3, CLMP, WBP2NL, ZNF282, TMEM52B, TACR1, TLR4, PLEKHA3, MANEA, H2BC17, GULP1, GAPT, EXOSC7, ARHGEF12, SYDE1, GIMD1,
ZNF627, VAT1L, PI3, GMNC, SHFL, PKD2L2, BPIFB4, SCRN3, CIRSR, SPATA20, GLRX5, GPX8, OR5C1, IL1RAPL2, NXPE3, NFIL3, OR2J1, RGL4, TRPM8, CT47C1, NRAS, RBP4, GHITM, TMPRSS11B, STX11,
FUT4, PIWIL4, DORIP1, GBP1, BBS10, HEPH, BTBD2, CD200R1, HEATR4, EPHA4, POU6F2, COG2, OR4C12, ODF4, OR8K3, CLEC4E, SPRYD4, H2BC13, CATSPERB, COG4, KIRREL3, SDHA, CCDC127, PDCL, DRC3,
CDC20B, RPS24, CTBP1, ZNF728, MYCT1, LYZL4, GLB1L3, NCBP2L, LNCOG, SPDYE14, SLC1A4, C4BPA, SPHK1, IL1RAP, OR5V1, TBC1D20, PLP1, DPYD, WSCD1, PROSER1, TSEN2, BMP3, MREG, CHIT1, CSN1S1,
TRNT1, IL5RA, SRFBP1, CR1L, FPGT-TNNI3K, PANX3, BTN3A2, AGK, TNIP3, MYRFL, GTF2IRD1, IAPP, SERPINB11, DTX2, SPANXA1, SPANXD, PRR20G, OCEL1, ARHGEF6, PLCB4, ANGPT1, MPP2, CHRNA1, GON4L, PLEKHB1,
COLQ, ABRACL, IFNA13, TCN1, ADD1, OR10K2, LMOD2, CEP350, NPNT, RIPPLY2, RB1, MAGEA8, ERVH48-1, ABCA13, TSLP, GRM1, LY6S-AS1, DMTF1, CMTM3, TTC14, RORA, NDST1, LHX8, FZD6, IARS2,
RNF220, NPIPB8, COL15A1, KLRC3, CALCRL, AUNIP, LELP1, ZNF474, PTH2R, OR10A2, KLF5, LRRCC1, TRIM49B, TRIM49C, TAS2R16, SFI1, CYP2B6, RFLNB, OR10A4, BNIP3L, HVCN1, ZNF518A, OR51L1, PICK1, RFESD,
STARD10, ARAP1, CXCL5, SFT2D3, CHST7, ZNF227, FGD3, DIO2, ZFAND2B, EHF, OR14C36, TYRP1, FAM3C, DDX47, FOLR2, ZNF146, AKR1B10, TRIM64C, EPX, DYNC2LI1, RNF11, COX16, SYNJ2BP-COX16, SLC38A9, MMP12,
ANKUB1, ODAM, PCDHB11, SRP68, ABCB11, CYP2C18, MYH10, ZBBX, BHLHE22, STEAP4, ZNF157, IKBKG, CTSO, COL14A1, HAUS4, AADACL2, RPUSD3, H2AZ1, PAGE2B, KCNH5, ACKR3, ATAD1, XPA, DMAC1, TMEM191B,
SHOC2, KY, TMED7, TMEM168, FAM228A, CEMIP2, MRFAP1L1, PHF19, MICAL1, SMARCAD1, NOP16, GDA, HTR3B, BMPER, BZW1, ST8SIA1, HAVCR2, OR6C3, AOC1, OR8U1, SMAD5, SLC27A6, OR2A5, OR9I1, OR4F3,
OSBPL10, FCGR2B, FCGR2C, CYSLTR2, RPL26L1, CCDC197, HBS1L, RAB30, MRLN, TUNAR, VDAC2, OPRM1, PTCD3, SENP6, PAPSS2, SUPT7L, ZSCAN20, DLST, CCNB1IP1, EXOSC9, BTNL8, TRIM28, ZNF66, TAS2R8, OR12D2,
RYR3, NMRAL1, CXCL10, FUZ, ZNF358, QPCTL, ASB11, STRADB, RBM42, ILK, AHRR, ALPG, APOBEC4, IL31, FAM50A, OR4C13, GLRA3, CGAS, OR4Q2, ABCC2, MVK, FCRL4, DEFB114, CNOT2, CEP85,
FER, HNF1A, KLRC1, TES, CDCA7L, NAA40, KCTD18, FBXL22, PACRG, PCDHGB1, ZIC5, OR6K6, ACSS3, GRHL3, IGFBP6, GTF2E1, KLHL7, WFDC10B, ATG12, LETM2, SCD, LDAF1, PRPSAP2, ACKR1, BAZ1B,
ITGA2B, CD1D, SYNDIG1, ATXN3L, PARD3B, ZNF681, RARA, UEVLD, MISFA, ENTPD1, OLFM2, ACTR10, UGT8, KLHL5, SMPDL3B, OR5K2, DSCAM, SLC37A3, MAGEF1, TNMD, SAGE1, CUL4A, PIAS1, DSC3, NDUFS4,
ANXA13, SNRPD2, ELOVL7, RYBP, SERPINA9, ARPP21, TMEM244, EMCN, ETDB, CST7, CDRT4, EFHD1, ZNF133, DGKQ, IDUA, TRPS1, NSMCE2, WASHC5, SARDH, TAS2R43, BOD1L2, TCEAL6, ITGA9, HCAR2, KLK5,
GARIN3, GDNF, MEI1, OR5D3, CRABP1, ISG20, CD28, ALDH1L1, RNF185, ZNF536, ZNF91, IRAG2, CA5B, LDHAL6A, TNFRSF19, FYCO1, SPARC, RBM3, PCDHB6, A1CF, DDX59-AS1, DPH5, RPS27A, ARHGAP11B, ARHGAP11A-SCG5,
RPS27, KLRK1, SUPT20HL1, CLVS1, RNF215, AP1M1, HERC6, MDGA1, OR4K15, PCDHA6, GLYATL3, IFT140, CRAMP1, BLNK, FAM199X, TAS2R19, ZNF560, GLYATL1, CCDC169-SOHLH2, USP17L30, USP17L21, USP17L28, USP17L22, USP17L23, USP17L20,
USP17L5, USP17L29, USP17L26, USP17L27, USP17L24, USP17L25, USP17L19, USP17L17, USP17L15, USP17L12, USP17L11, USP17L18, MEIKIN, IKZF4, SCUBE2, MBTPS2, VNN2, RD3L, CMKLR1, HSD17B6, COMMD9, ERC2, LSM12, GPRC6A, SMIM19,
MMP7, MTRF1, CORT, MGAT5, MRPL58, S100A5, GSTA5, OR52K1, TMEM209, PCDHGB4, CASR, NUBPL, CAMK1G, FYB1, IL4R, ZMYM1, CCNG1, TSPAN32, SLC35G6, XKR3, SLC35A2, TMSB10, CRYBG3, KRTAP4-6, USP43,
ZNF724, SLC35G1, MICAL2, ZNF528, KPRP, CAV1, RBMX2, ICE1, TM4SF1, NOAZFP, OR5D13, PDGFD, CYTH4, DNAH5, EFCC1, EMX2, JHY, RPS15A, CEP162, KRTAP5-11, ATF7IP, OR9G9, BDP1, THOC5, RPL27A,
TRIM66, CAPN3, CCDC198, PTPRB, ARL5A, PCDHA8, DDX39A, RCE1, MRPL37, PDHX, RABGGTA, ACSM5, FBXW8, IGSF5, SLITRK6, OR13D1, ADNP2, RBM23, MEPE, PHC1, ATP1A4, KRTAP13-3, SELE, NLRP9, MACROH2A2,
IL20, MYOT, SREK1, SLCO1B1, DLG1, HERC3, PYURF, PIGY, OR9H1, PCDHA12, NSUN7, STON1-GTF2A1L, MZB1, SCRG1, OR4K2, DDAH1, EXOC6, PRR19, FBXO6, P4HA3, NINJ2, SERPINI2, CCDC22, COX7A2, PLOD2,
SS18L2, SYCP2L, PLA2G2D, ATRN, APOL5, TNFRSF11B, ST18, KLF7, SPINK8, C1QTNF1, IDNK, DLC1, LGALS14, RAPGEF6, IL17D, NEB, POTEE, CDC37L1, GPR88, GPR174, CD5L, DDX18, OTP, TMEM71, COLEC11,
TMEM63C, LAPTM5, C1QBP, MYL6B, SLC51B, ARMS2, SCAND3, GCLC, UGT2B11, TMEM45A, ARL14EPL, FBF1, CACNG3, NUMB, QRSL1, RTN4IP1, SLC25A48, MICU3, SNRNP200, LRTM3, ZNF461, CXXC5, CRX, RPS4Y2, CCDC85B,
GML, TIGD6, HMGXB3, ICAM2, CLDN10, ABHD17C, BAAT, NOL11, ZNF664, EFCAB6, PAX3, DEFB130A, DEFB130B, DEPDC4, CEP120, DMAC2, PDE4B, OR4K14, ZNF160, ZNF492, FOXL1, CAB39L, LRRC28, PCDHB1, DDA1,
NPIPB15, UHMK1, REPIN1, MBD3L2B, DNAJC10, ZDHHC13, PPIP5K1, TINAG, GGA2, MAML3, PEX39, ZNF24, IL13RA2, SSX2B, PPP1R36, NDUFC2, WWC1, BCL7A, GOLGA6D, GOLGA6B, SLC38A3, OR6C74, SIRPA, NABP1, WSCD2,
CFH, XIRP2, TMEM223, PLPPR5, GCM1, CCDC192, KCNE2, MAGED2, PLIN3, EYA1, ATAD3C, MTHFD2, STX2, RPL10L, TGFBR2, OR2AE1, PARVB, MAP3K11, PCNX3, PSD4, CYP2S1, ATP6V0E1, HSD17B3, OR6C68, PSTK,
SOX14, CDCP2, CROT, LGALS9C, EVX2, TMEM213, CMC4, CCDC196, ZNF256, MAPK4, HTR1B, REG1A, HNRNPCL4, KCNJ13, SGCD, CCP110, ZKSCAN2, PSMD12, ZDBF2, RPS5, KIAA2012, B3GALNT1, WDR89, GPR150, PAGE4,
PROC, PPEF1, TTF2, AICDA, DCBLD1, PATE3, CLEC5A, PRDM9, ATP5MC1, MCF2, OSBPL6, EEF1AKMT1, ANKRD66, FAR1, FAM3B, LIPI, AP3S1, ZNF570, ZNF582, SGK3, QTRT2, CFAP206, FBXO25, IFIT1, MPP3,
SIDT1, PDE11A, NDST4, RIOX2, SLC48A1, TRIM54, GSTM1, GSTM5, DNAAF3, FAM168A, COPS3, ZNF714, OPN1MW3, TDG, UQCC6, MPEG1, ADH7, MBOAT4, RAB11FIP5, SLC16A5, ZNF300, HIGD2A, OR1I1, AGTR1, NPFFR2,
SPRR4, PDHA2, GOLGA6L22, GOLGA6L25, RAB7A, SCEL, SZT2, MED8, SYNE2, KRTAP12-3, FAM90A10, FAM90A19, MAP4K4, ALOX5AP, KBTBD2, SNPH, TSFM, RUNX2, PYCARD, ELSPBP1, TFAP2B, PDPN, CCDC174, HMGCLL1, SSU72L3,
SSU72L5, CD200, YY1, BBC3, OR13C5, OR13C2, PTN, COPS2, IFFO1, MTERF3, PSMC2, MIURF, GTF2H4, GRB14, HEATR5B, GPATCH11, PCDHB8, OSBPL9, SMARCA4, GPCPD1, IKZF3, PDE4DIP, DHRS7C, PRMT1, MTMR2,
CCDC80, HLA-DRB3, DHRS7B, PIN4, UBE2E1, ZNF615, OR9A4, PCK1, BCAP29, TRIM59, GEN1, PCMT1, TEP1, EFEMP1, COLGALT1, TNR, ZFC3H1, DEFA1B, DEFA1, CDH15, CRISP2, PKIB, SERINC1, PAX5, ACOD1,
TAS2R10, LIPC, KCTD11, KRTAP21-1, OPALIN, DEFB106B, RELT, MRGPRX1, COMMD3, ATXN7L2, CLEC3A, ESR2, FKBP4, PPBP, IDS, CTSC, DAPK1, CAPZA3, PLCZ1, PGAM4, SRI, TMX1, TMEM86A, YJU2, NME1-NME2,
KLB, WASF2, OR2L3, TRIM44, EIF5, FCRL5, C1GALT1, ZNF518B, ETS1, AGR2, RPA4, LRRN3, FICD, TRPM6, OAZ3, CDHR4, MRPL9, APLP2, WDR11, SPACA5B, CAPRIN1, BPIFB1, PPM1M, ZMYM6, GOLGA8B,
LRIG2, ZBED6, ZC3H11A, SAC3D1, CASP10, EHD1, RPRD2, COL13A1, PCDHA7, SLC35D1, RALGPS2, RPL23, OR1L1, CCDC54, SEPHS1, TIPRL, SYT4, ARL8A, CYP7A1, CTR9, SYTL5, RNASE7, B3GALT5, CRIPT, TTC5,
COMMD3-BMI1, PDCL3, CGNL1, MAB21L1, CHAMP1, SLC22A16, CTAGE1, IDI2, FRMD4A, DOP1A, SMCP, UBE2V2, IL25, FCF1, AREL1, ADAM7, TMPRSS11A, RGS20, OR8D2, MRPS27, PDHB, EDDM3A, PIK3R6, MICAL3, MPP4,
GALNT3, F2RL2, FRZB, SLC2A8, CNDP2, FHIP2A, TP53, PRSS3, PNLIP, OR4F6, KPNB1, AIFM2, SPMIP3, SLC17A2, VPS11, FFAR2, VPS50, MS4A2, RPSA2, LOC100996750, CELA3B, MAP4K5, FYN, ZNF25, SEC14L2,
KLHL13, DEFB116, OR2AJ1, OR4K3, KCNN4, ZNF770, CD300E, FLVCR2, CDK8, BOP1, ZBTB1, TAAR8, LRP12, WDR33, DHX38, LRRC37A3, PNLIPRP1, THYN1, FAM81B, TSLIG3A, CPE, TTC12, MTF2, NUS1, PREX2,
WDR76, KANSL1, TATDN3, SPPL2B, LSM7, DEFB128, RMP64, CRYAB

Gene set: CEBPA
CCAAT/enhancer binding protein (C/EBP), alpha. This intronless gene encodes a transcription factor that contains a basic leucine zipper (bZIP) domain and recognizes the CCAAT motif in the promoters of target genes. The encoded protein functions in homodimers and also heterodimers with CCAAT/enhancer-binding proteins beta and gamma. Activity of this protein can modulate the expression of genes involved in cell cycle regulation as well as in body weight homeostasis. Mutation of this gene is associated with acute myeloid leukemia. The use of alternative in-frame non-AUG (GUG) and AUG start codons results in protein isoforms with different lengths. Differential translation initiation is mediated by an out-of-frame, upstream open reading frame which is located between the GUG and the first AUG start codons. [provided by RefSeq, Dec 2013] (NCBI Entrez Gene Database, 1050)
Link: https://ncbi.nlm.nih.gov/gene/1050
